Relations of Homo sapiens EGLN3 in curated interaction databases, through Pathway Commons (part 1 of 2)

EGLN3 interacts with AAR2 (BioGRID) [PMID 26972000]; AARSD1 (BioGRID) [PMID 26972000]; AASDHPPT (BioGRID) [PMID 26972000]; ABCB7 (BioGRID) [PMID 26972000]; ABCD3 (BioGRID) [PMID 26972000]; ABCE1 (BioGRID) [PMID 26972000]; ABHD10 (BioGRID) [PMID 26972000]; ABHD12 (BioGRID) [PMID 26972000]; ABI2 (IntAct/BioGRID) [PMID 25416956]; ACACA (IntAct/BioGRID) [PMID 26972000, 33961781]; ACADSB (BioGRID) [PMID 26972000]; ACBD5 (BioGRID) [PMID 26972000]; ACD (BioGRID) [PMID 26972000]; ACSL1 (BioGRID) [PMID 26972000]; ACSL3 (BioGRID) [PMID 26972000]; ACTR2 (BioGRID) [PMID 26972000]; ADRB2 (BioGRID) [PMID 19584355]; ADRM1 (BioGRID) [PMID 26972000]; AFG3L2 (BioGRID) [PMID 26972000]; AGK (BioGRID) [PMID 26972000]; AHR (BioGRID) [PMID 26972000]; AHSA1 (BioGRID) [PMID 26972000]; AIFM1 (BioGRID) [PMID 26972000]; AIP (BioGRID) [PMID 26972000]; AJUBA (BioGRID) [PMID 22286099].
EGLN3 interacts with AKAP1 (BioGRID) [PMID 26972000]; AKAP11 (BioGRID) [PMID 26972000]; AKAP13 (BioGRID) [PMID 26972000]; AKAP8L (BioGRID) [PMID 26972000]; ALDH18A1 (BioGRID) [PMID 26972000]; ALDH1B1 (BioGRID) [PMID 26972000]; ALG1 (BioGRID) [PMID 26972000]; ALG13 (BioGRID) [PMID 26972000]; AMBRA1 (BioGRID) [PMID 26972000]; AMER1 (IntAct/BioGRID) [PMID 26972000]; AMOT (IntAct/BioGRID) [PMID 26972000]; ANAPC1 (BioGRID) [PMID 26972000]; ANAPC5 (BioGRID) [PMID 26972000]; ANAPC7 (BioGRID) [PMID 26972000]; ANGEL1 (BioGRID) [PMID 26972000]; ANKHD1 (BioGRID) [PMID 26972000]; ANKLE2 (BioGRID) [PMID 26972000]; ANKRD11 (BioGRID) [PMID 26972000]; ANKRD17 (BioGRID) [PMID 26972000]; ANKRD28 (BioGRID) [PMID 26972000]; ANKRD50 (BioGRID) [PMID 26972000]; ANKRD52 (BioGRID) [PMID 26972000]; ANKRD54 (BioGRID) [PMID 26972000]; ANKZF1 (BioGRID) [PMID 26972000]; AP3D1 (BioGRID) [PMID 26972000].
EGLN3 interacts with APBA1 (BioGRID) [PMID 26972000]; APBA3 (IntAct/BioGRID) [PMID 26972000]; APBB1 (BioGRID) [PMID 26972000]; APC (IntAct/BioGRID) [PMID 26972000]; APOOL (BioGRID) [PMID 26972000]; APRT (BioGRID) [PMID 26972000]; ARAF (BioGRID) [PMID 26972000]; ARCN1 (BioGRID) [PMID 26972000]; ARFGAP3 (IntAct/BioGRID) [PMID 26972000]; ARHGAP21 (IntAct/BioGRID) [PMID 26972000]; ARHGAP32 (IntAct/BioGRID) [PMID 26972000]; ARHGAP39 (IntAct/BioGRID) [PMID 26972000]; ARID5B (BioGRID) [PMID 26972000]; ARK2N (BioGRID) [PMID 26972000]; ARMC6 (BioGRID) [PMID 26972000]; ARMC8 (BioGRID) [PMID 26972000]; ARNT (IntAct/BioGRID) [PMID 26972000]; ASPM (BioGRID) [PMID 26972000]; ATAD1 (BioGRID) [PMID 26972000]; ATAD3A (BioGRID) [PMID 26972000]; ATAD3B (IntAct/BioGRID) [PMID 26972000]; ATF4 (BioGRID) [PMID 17684156, 21951999]; ATG2B (BioGRID) [PMID 26972000]; ATG9A (IntAct/BioGRID) [PMID 26972000]; ATP1A1 (BioGRID) [PMID 26972000].
EGLN3 interacts with ATP1B3 (BioGRID) [PMID 26972000]; ATP2A2 (BioGRID) [PMID 26972000]; ATP5F1A (BioGRID) [PMID 26972000]; ATP5F1B (BioGRID) [PMID 26972000]; ATP5F1C (BioGRID) [PMID 26972000]; ATP5MF (BioGRID) [PMID 26972000]; ATP5MK (BioGRID) [PMID 26972000]; ATP5PB (BioGRID) [PMID 26972000]; ATP6V1A (BioGRID) [PMID 26972000]; ATP6V1H (BioGRID) [PMID 26972000]; ATXN10 (BioGRID) [PMID 26972000]; ATXN2 (BioGRID) [PMID 26972000]; AUP1 (BioGRID) [PMID 26972000]; AURKA (BioGRID) [PMID 26972000]; AURKB (BioGRID) [PMID 26972000]; AXIN1 (IntAct/BioGRID) [PMID 26972000]; AZI2 (IntAct/BioGRID) [PMID 26972000]; BACH1 (BioGRID) [PMID 26972000]; BAG6 (BioGRID) [PMID 26972000]; BCCIP (BioGRID) [PMID 26972000]; BCOR (IntAct/BioGRID) [PMID 26972000]; BCR (BioGRID) [PMID 26972000]; BIRC2 (BioGRID) [PMID 26612615]; BIRC3 (BioGRID) [PMID 26612615]; BIRC6 (BioGRID) [PMID 26972000].
EGLN3 interacts with BLM (IntAct/BioGRID) [PMID 26972000]; BMP2K (IntAct/BioGRID) [PMID 26972000]; BORA (IntAct/BioGRID) [PMID 26972000]; BRAP (BioGRID) [PMID 26972000]; BRCA1 (IntAct/BioGRID) [PMID 26972000]; BRCA2 (IntAct/BioGRID) [PMID 26972000]; BRCC3 (BioGRID) [PMID 26972000]; BRD4 (BioGRID) [PMID 31239290]; BSG (BioGRID) [PMID 26972000]; BTAF1 (BioGRID) [PMID 26972000]; BUB1B (BioGRID) [PMID 26972000]; BUB3 (BioGRID) [PMID 26972000]; C11orf58 (BioGRID) [PMID 26972000]; C12orf57 (IntAct/BioGRID) [PMID 26972000]; C15orf39 (BioGRID) [PMID 26972000]; C17orf75 (BioGRID) [PMID 26972000]; C1orf174 (BioGRID) [PMID 33961781]; CACHD1 (BioGRID) [PMID 26972000]; CACYBP (BioGRID) [PMID 26972000]; CAD (BioGRID) [PMID 26972000]; CALU (BioGRID) [PMID 26972000]; CAMK2D (BioGRID) [PMID 26972000]; CAMSAP1 (IntAct/BioGRID) [PMID 26972000]; CAMSAP2 (IntAct/BioGRID) [PMID 26972000]; CAND1 (BioGRID) [PMID 26972000].
EGLN3 interacts with CANX (BioGRID) [PMID 26972000]; CAPN2 (BioGRID) [PMID 26972000]; CAPN7 (IntAct) [PMID 17986458]; CAPZA1 (BioGRID) [PMID 26972000]; CAPZA2 (BioGRID) [PMID 26972000]; CAPZB (IntAct/BioGRID) [PMID 26972000]; CARM1 (IntAct/BioGRID) [PMID 26972000]; CBL (BioGRID) [PMID 26972000]; CBS (BioGRID) [PMID 26972000]; CCDC47 (BioGRID) [PMID 26972000]; CCDC6 (IntAct/BioGRID) [PMID 26972000]; CCDC8 (BioGRID) [PMID 26972000]; CCDC85C (BioGRID) [PMID 26972000]; CCDC88A (IntAct/BioGRID) [PMID 26972000]; CCNT1 (BioGRID) [PMID 26972000]; CCP110 (IntAct/BioGRID) [PMID 26972000]; CCSER2 (IntAct/BioGRID) [PMID 26972000]; CCT2 (BioGRID) [PMID 26972000]; CCT3 (BioGRID) [PMID 26972000]; CCT4 (BioGRID) [PMID 26972000]; CCT5 (BioGRID) [PMID 26972000]; CCT6A (BioGRID) [PMID 26972000]; CCT6B (BioGRID) [PMID 26972000, 33961781]; CCT7 (BioGRID) [PMID 26972000]; CCT8 (BioGRID) [PMID 26972000].
EGLN3 interacts with CD2BP2 (BioGRID) [PMID 26972000]; CDC123 (BioGRID) [PMID 26972000]; CDC20 (BioGRID) [PMID 26972000, 33039559]; CDC25A (IntAct/BioGRID) [PMID 26972000]; CDC27 (BioGRID) [PMID 26972000]; CDC37 (BioGRID) [PMID 26972000]; CDC42 (BioGRID) [PMID 26972000]; CDC42EP1 (BioGRID) [PMID 26972000]; CDC45 (BioGRID) [PMID 26972000]; CDC7 (BioGRID) [PMID 26972000]; CDK1 (BioGRID) [PMID 26972000]; CDK12 (IntAct/BioGRID) [PMID 26972000]; CDK14 (BioGRID) [PMID 26972000]; CDK17 (BioGRID) [PMID 26972000]; CDK2 (BioGRID) [PMID 26972000]; CDK4 (BioGRID) [PMID 26972000]; CDK5 (BioGRID) [PMID 26972000]; CDK5RAP2 (BioGRID) [PMID 26972000]; CDK9 (BioGRID) [PMID 26972000]; CDKAL1 (BioGRID) [PMID 26972000]; CDKN2A (BioGRID) [PMID 26972000]; CDX2 (BioGRID) [PMID 26972000]; CENPF (BioGRID) [PMID 26972000]; CENPJ (IntAct/BioGRID) [PMID 26972000]; CEP170 (IntAct/BioGRID) [PMID 26972000].
EGLN3 interacts with CEP170B (BioGRID) [PMID 26972000]; CEP192 (BioGRID) [PMID 26972000]; CEP295 (IntAct/BioGRID) [PMID 26972000]; CEP350 (BioGRID) [PMID 26972000]; CEP85 (IntAct/BioGRID) [PMID 26972000]; CEP97 (IntAct/BioGRID) [PMID 26972000]; CEPT1 (BioGRID) [PMID 26972000]; CFAP410 (IntAct/BioGRID) [PMID 26972000]; CFL1 (BioGRID) [PMID 26972000]; CFTR (IntAct) [PMID 35156780]; CHCHD3 (BioGRID) [PMID 26972000]; CHD1 (BioGRID) [PMID 26972000]; CHD1L (BioGRID) [PMID 26972000]; CHD8 (IntAct/BioGRID) [PMID 26972000]; CHTF18 (BioGRID) [PMID 26972000]; CHUK (BioGRID) [PMID 23732909]; CIAO1 (BioGRID) [PMID 26972000]; CIAO2B (BioGRID) [PMID 26972000]; CIAPIN1 (IntAct/BioGRID) [PMID 26972000]; CIB1 (BioGRID) [PMID 26972000]; CIP2A (BioGRID) [PMID 26972000]; CISD1 (BioGRID) [PMID 26972000]; CITED2 (BioGRID) [PMID 26972000]; CKAP5 (IntAct/BioGRID) [PMID 26972000]; CLINT1 (BioGRID) [PMID 26972000].
EGLN3 interacts with CLN6 (BioGRID) [PMID 26972000]; CLPB (BioGRID) [PMID 26972000]; CLPX (BioGRID) [PMID 26972000]; CLSPN (IntAct/BioGRID) [PMID 26972000]; CLUH (BioGRID) [PMID 26972000]; CNN2 (IntAct/BioGRID) [PMID 26972000]; CNN3 (IntAct/BioGRID) [PMID 26972000]; CNOT1 (IntAct/BioGRID) [PMID 26972000]; CNOT10 (BioGRID) [PMID 26972000]; CNOT11 (BioGRID) [PMID 26972000]; CNOT2 (IntAct/BioGRID) [PMID 26972000]; CNOT3 (BioGRID) [PMID 26972000]; CNOT6 (BioGRID) [PMID 26972000]; CNOT7 (IntAct/BioGRID) [PMID 26972000]; CNP (BioGRID) [PMID 26972000]; COA7 (BioGRID) [PMID 26972000]; COPA (BioGRID) [PMID 26972000]; COPB1 (BioGRID) [PMID 26972000]; COPG1 (BioGRID) [PMID 26972000]; COPRS (BioGRID) [PMID 26972000]; COPS2 (BioGRID) [PMID 26972000]; COPZ1 (BioGRID) [PMID 26972000]; COQ5 (BioGRID) [PMID 26972000]; COQ8A (BioGRID) [PMID 26972000]; COQ8B (BioGRID) [PMID 26972000].
EGLN3 interacts with COX7A2 (BioGRID) [PMID 26972000]; CPEB3 (IntAct/BioGRID) [PMID 26972000]; CPEB4 (IntAct/BioGRID) [PMID 26972000]; CPVL (BioGRID) [PMID 26972000]; CREB5 (IntAct/BioGRID) [PMID 26972000]; CREBBP (BioGRID) [PMID 26972000]; CRKL (BioGRID) [PMID 26972000]; CRTC2 (IntAct/BioGRID) [PMID 26972000]; CRTC3 (IntAct/BioGRID) [PMID 26972000]; CS (BioGRID) [PMID 26972000]; CSE1L (BioGRID) [PMID 26972000]; CSNK1A1 (IntAct/BioGRID) [PMID 26972000]; CSNK2A1 (BioGRID) [PMID 26972000]; CSNK2A2 (BioGRID) [PMID 26972000]; CSNK2B (BioGRID) [PMID 26972000]; CTBP1 (BioGRID) [PMID 26972000]; CTBP2 (IntAct/BioGRID) [PMID 26972000, 32296183]; CTNNA1 (BioGRID) [PMID 26972000]; CTNNB1 (BioGRID) [PMID 26972000]; CTNND1 (BioGRID) [PMID 26972000]; CTPS1 (BioGRID) [PMID 26972000]; CTTN (IntAct/BioGRID) [PMID 26972000]; CYC1 (BioGRID) [PMID 26972000]; CYCS (BioGRID) [PMID 26972000]; CYLD (BioGRID) [PMID 26972000].
EGLN3 interacts with DBN1 (BioGRID) [PMID 26972000]; DBNL (BioGRID) [PMID 26972000]; DCAF1 (BioGRID) [PMID 26972000]; DCAF10 (BioGRID) [PMID 26972000]; DCAF15 (BioGRID) [PMID 31452512]; DCAF16 (BioGRID) [PMID 26972000]; DCAF8 (BioGRID) [PMID 26972000]; DCP1A (BioGRID) [PMID 26972000]; DCP2 (BioGRID) [PMID 26972000]; DCTN1 (BioGRID) [PMID 26972000]; DCTN2 (BioGRID) [PMID 26972000]; DCTN4 (BioGRID) [PMID 26972000]; DDA1 (BioGRID) [PMID 26972000]; DDB1 (BioGRID) [PMID 26972000]; DDHD1 (BioGRID) [PMID 26972000]; DDX20 (BioGRID) [PMID 26972000]; DENND4A (BioGRID) [PMID 26972000]; DFFA (BioGRID) [PMID 26972000]; DGKI (IntAct) [PMID 17986458]; DHCR24 (BioGRID) [PMID 26972000]; DHRS7B (BioGRID) [PMID 26972000]; DIAPH3 (BioGRID) [PMID 26972000]; DICER1 (BioGRID) [PMID 26972000]; DLGAP5 (BioGRID) [PMID 26972000]; DMAC2 (BioGRID) [PMID 26972000].
EGLN3 interacts with DMXL2 (BioGRID) [PMID 26972000]; DNAAF10 (BioGRID) [PMID 26972000]; DNAAF2 (BioGRID) [PMID 26972000]; DNAJA1 (BioGRID) [PMID 26972000]; DNAJA2 (BioGRID) [PMID 26972000]; DNAJA3 (BioGRID) [PMID 26972000]; DNAJB1 (BioGRID) [PMID 26972000]; DNAJB11 (BioGRID) [PMID 26972000]; DNAJB12 (BioGRID) [PMID 26972000]; DNAJB6 (BioGRID) [PMID 26972000]; DNAJC11 (BioGRID) [PMID 26972000]; DNAJC7 (BioGRID) [PMID 26972000]; DNM2 (BioGRID) [PMID 26972000]; DOCK7 (IntAct/BioGRID) [PMID 26972000]; DPM1 (BioGRID) [PMID 26972000]; DPM3 (BioGRID) [PMID 26972000]; DRG1 (BioGRID) [PMID 26972000]; DROSHA (IntAct/BioGRID) [PMID 26972000]; DSG2 (BioGRID) [PMID 26972000]; DSN1 (IntAct/BioGRID) [PMID 26972000]; DSTN (BioGRID) [PMID 26972000]; DTWD2 (BioGRID) [PMID 26972000]; DUSP7 (IntAct/BioGRID) [PMID 32296183]; DUSP9 (BioGRID) [PMID 26972000]; DVL2 (BioGRID) [PMID 26972000].
EGLN3 interacts with DVL3 (BioGRID) [PMID 26972000]; DYNC1H1 (BioGRID) [PMID 26972000]; DYNC1I2 (BioGRID) [PMID 26972000]; DYNC1LI1 (BioGRID) [PMID 26972000]; DYNC2I1 (BioGRID) [PMID 26972000]; DYNLL1 (BioGRID) [PMID 26972000]; DYRK1A (BioGRID) [PMID 26972000]; EAPP (BioGRID) [PMID 26972000]; EARS2 (BioGRID) [PMID 26972000]; EBP (BioGRID) [PMID 26972000]; ECD (BioGRID) [PMID 26972000]; ECI2 (BioGRID) [PMID 26972000]; ECPAS (BioGRID) [PMID 26972000]; ECT2 (BioGRID) [PMID 26972000]; EDC3 (IntAct/BioGRID) [PMID 26972000]; EEF1E1 (BioGRID) [PMID 26972000]; EEF2 (BioGRID) [PMID 26972000]; EFHC2 (IntAct/BioGRID) [PMID 25416956]; EGLN1 (BioGRID) [PMID 16958618, 31763849]; EGLN2 (BioGRID) [PMID 16958618]; EIF2B3 (BioGRID) [PMID 26972000]; EIF4A1 (BioGRID) [PMID 26972000]; EIF4E2 (BioGRID) [PMID 26972000]; EIF4ENIF1 (BioGRID) [PMID 26972000]; ELOB (BioGRID) [PMID 26972000].
EGLN3 interacts with ELOC (BioGRID) [PMID 26972000]; ELP1 (BioGRID) [PMID 26972000]; ELP2 (BioGRID) [PMID 26972000]; ELP3 (BioGRID) [PMID 26972000]; EMD (BioGRID) [PMID 26972000]; ENKD1 (IntAct/BioGRID) [PMID 26972000]; ENTR1 (IntAct/BioGRID) [PMID 26972000]; EPAS1 (IntAct/BioGRID/HPRD) [PMID 15474027, 17353276, 17684156, 17986458, 23275444]; EPOR (BioGRID) [PMID 26846855]; ERBIN (BioGRID) [PMID 26972000]; ERCC3 (BioGRID) [PMID 26972000]; ERCC4 (IntAct/BioGRID) [PMID 26972000]; ERCC6L (BioGRID) [PMID 26972000]; ERP44 (BioGRID) [PMID 26972000]; ERRFI1 (IntAct/BioGRID) [PMID 26972000]; ESS2 (BioGRID) [PMID 26972000]; ETAA1 (BioGRID) [PMID 26972000]; ETV6 (IntAct/BioGRID) [PMID 26972000]; EXD2 (BioGRID) [PMID 26972000]; EXO1 (BioGRID) [PMID 26972000]; EXOC4 (BioGRID) [PMID 26972000]; EXOC7 (BioGRID) [PMID 26972000]; EYA3 (BioGRID) [PMID 26972000]; EYA4 (BioGRID) [PMID 26972000]; FAF2 (BioGRID) [PMID 26972000].
EGLN3 interacts with FAM120B (IntAct/BioGRID) [PMID 26972000]; FAM135A (IntAct/BioGRID) [PMID 26972000]; FAM168A (BioGRID) [PMID 26972000]; FAM168B (IntAct/BioGRID) [PMID 26972000, 32296183]; FAM171A1 (IntAct/BioGRID) [PMID 26972000]; FAM171A2 (BioGRID) [PMID 26972000]; FAM193A (IntAct/BioGRID) [PMID 26972000]; FAM193B (BioGRID) [PMID 26972000]; FAM53C (IntAct/BioGRID) [PMID 26972000]; FAM83D (BioGRID) [PMID 26972000]; FAM83H (BioGRID) [PMID 26972000]; FANCI (BioGRID) [PMID 26972000]; FAR1 (BioGRID) [PMID 26972000]; FARP2 (BioGRID) [PMID 26972000]; FARSA (BioGRID) [PMID 26972000]; FASN (BioGRID) [PMID 26972000]; FASTKD5 (BioGRID) [PMID 26972000]; FBN2 (IntAct/BioGRID) [PMID 26972000]; FBRS (BioGRID) [PMID 26972000]; FBXL12 (BioGRID) [PMID 26972000]; FBXO3 (BioGRID) [PMID 26972000]; FBXO30 (BioGRID) [PMID 26972000]; FBXO45 (BioGRID) [PMID 26972000]; FDFT1 (BioGRID) [PMID 26972000]; FEM1A (BioGRID) [PMID 26972000].
EGLN3 interacts with FEM1B (BioGRID) [PMID 26972000]; FEZ2 (BioGRID) [PMID 26972000]; FHL2 (BioGRID) [PMID 26972000]; FKBP8 (IntAct/BioGRID) [PMID 17986458, 26972000]; FLCN (BioGRID) [PMID 26972000]; FLII (BioGRID) [PMID 26972000]; FOXC1 (IntAct/BioGRID) [PMID 26972000]; FOXJ2 (IntAct/BioGRID) [PMID 25416956, 32296183]; FOXK1 (BioGRID) [PMID 26972000]; FOXN4 (IntAct/BioGRID) [PMID 26972000]; FOXO3 (BioGRID) [PMID 26972000]; FOXRED2 (BioGRID) [PMID 26972000]; FPGS (BioGRID) [PMID 26972000]; FSBP (BioGRID) [PMID 26972000]; G6PD (BioGRID) [PMID 26972000]; GAB1 (BioGRID) [PMID 26972000]; GALK1 (BioGRID) [PMID 26972000]; GANAB (BioGRID) [PMID 26972000]; GAPVD1 (BioGRID) [PMID 26972000]; GART (BioGRID) [PMID 26972000]; GATA6 (IntAct/BioGRID) [PMID 26972000]; GBF1 (BioGRID) [PMID 26972000]; GCAT (BioGRID) [PMID 26972000]; GCDH (BioGRID) [PMID 26972000]; GCLM (BioGRID) [PMID 26972000].
EGLN3 interacts with GCN1 (BioGRID) [PMID 26972000]; GEMIN2 (BioGRID) [PMID 26972000]; GEMIN4 (BioGRID) [PMID 26972000]; GEMIN6 (BioGRID) [PMID 26972000]; GET3 (BioGRID) [PMID 26972000]; GET4 (BioGRID) [PMID 26972000]; GFER (BioGRID) [PMID 26972000]; GFM1 (BioGRID) [PMID 26972000]; GFPT1 (BioGRID) [PMID 26972000]; GID8 (BioGRID) [PMID 26972000]; GIGYF1 (BioGRID) [PMID 26972000]; GIGYF2 (BioGRID) [PMID 26972000]; GLA (BioGRID) [PMID 26972000]; GLI2 (IntAct/BioGRID) [PMID 26972000]; GLI3 (IntAct/BioGRID) [PMID 26972000]; GLMN (BioGRID) [PMID 26972000]; GLRX3 (BioGRID) [PMID 26972000]; GMDS (BioGRID) [PMID 26972000]; GMPPA (BioGRID) [PMID 26972000]; GMPPB (BioGRID) [PMID 26972000]; GMPS (BioGRID) [PMID 26972000]; GNAI3 (BioGRID) [PMID 26972000]; GNAS (BioGRID) [PMID 26972000]; GNB1 (BioGRID) [PMID 26972000]; GNB1L (BioGRID) [PMID 26972000].
EGLN3 interacts with GOPC (BioGRID) [PMID 26972000]; GORASP1 (BioGRID) [PMID 26972000]; GPATCH2 (IntAct/BioGRID) [PMID 26972000]; GPATCH8 (IntAct/BioGRID) [PMID 26972000]; GPBP1 (BioGRID) [PMID 26972000]; GPBP1L1 (BioGRID) [PMID 26972000]; GPHN (BioGRID) [PMID 26972000]; GPN1 (BioGRID) [PMID 26972000]; GPN2 (BioGRID) [PMID 26972000]; GPN3 (BioGRID) [PMID 26972000]; GPRASP2 (BioGRID) [PMID 26972000]; GPS2 (BioGRID) [PMID 26972000]; GPX8 (BioGRID) [PMID 26972000]; GRB2 (BioGRID) [PMID 26972000]; GSC2 (IntAct/BioGRID) [PMID 32296183]; GSK3B (IntAct/BioGRID) [PMID 26972000]; GSPT1 (BioGRID) [PMID 26972000]; GTF2I (BioGRID) [PMID 26972000]; GTF3C1 (BioGRID) [PMID 26972000]; GTF3C2 (BioGRID) [PMID 26972000]; GTF3C3 (BioGRID) [PMID 26972000]; GTF3C4 (BioGRID) [PMID 26972000]; GTF3C5 (BioGRID) [PMID 26972000]; GTSE1 (BioGRID) [PMID 26972000]; HADHA (BioGRID) [PMID 26972000].
EGLN3 interacts with HADHB (BioGRID) [PMID 26972000]; HAT1 (BioGRID) [PMID 26972000]; HAUS2 (BioGRID) [PMID 26972000]; HAUS3 (IntAct/BioGRID) [PMID 26972000]; HAUS4 (IntAct/BioGRID) [PMID 26972000]; HAUS5 (IntAct/BioGRID) [PMID 26972000]; HAUS6 (BioGRID) [PMID 26972000]; HAUS7 (BioGRID) [PMID 26972000]; HAX1 (BioGRID) [PMID 26972000]; HBS1L (BioGRID) [PMID 26972000]; HCFC1 (BioGRID) [PMID 26972000]; HDAC3 (IntAct/BioGRID) [PMID 26972000]; HDHD5 (BioGRID) [PMID 26972000]; HECTD1 (BioGRID) [PMID 26972000]; HELZ (BioGRID) [PMID 26972000]; HEXIM1 (BioGRID) [PMID 24015760]; HGH1 (BioGRID) [PMID 26972000]; HIC2 (BioGRID) [PMID 26972000]; HIF1A (BIND/IntAct/BioGRID/HPRD) [PMID 15474027, 15721254, 16155211, 16511565, 17069766, 17353276 and 11 more]; HIF3A (HPRD) [PMID 15474027]; HIGD1A (BioGRID) [PMID 26972000]; HJURP (BioGRID) [PMID 26972000]; HK2 (BioGRID) [PMID 26972000]; HLA-A (BioGRID) [PMID 26972000]; HLA-B (BioGRID) [PMID 26972000].
EGLN3 interacts with HLA-C (BioGRID) [PMID 26972000]; HMMR (BioGRID) [PMID 26972000]; HMOX2 (BioGRID) [PMID 26972000]; HOXA10 (BioGRID) [PMID 26972000]; HOXB9 (BioGRID) [PMID 26972000]; HPRT1 (BioGRID) [PMID 26972000]; HPS6 (BioGRID) [PMID 26972000]; HROB (BioGRID) [PMID 26972000]; HSD17B10 (BioGRID) [PMID 26972000]; HSD17B12 (BioGRID) [PMID 26972000]; HSD17B4 (BioGRID) [PMID 26972000]; HSDL2 (BioGRID) [PMID 26972000]; HSP90AB2P (BioGRID) [PMID 26972000]; HSPA4 (BioGRID) [PMID 26972000]; HSPA6 (BioGRID) [PMID 26972000]; HSPA8 (BioGRID) [PMID 26972000]; HSPBP1 (BioGRID) [PMID 26972000]; HSPD1 (BioGRID) [PMID 26972000]; HSPH1 (BioGRID) [PMID 26972000]; IBTK (BioGRID) [PMID 26972000]; ICE1 (BioGRID) [PMID 26972000]; IDH3B (BioGRID) [PMID 26972000]; IFFO1 (IntAct/BioGRID) [PMID 26972000]; IFT172 (BioGRID) [PMID 26972000]; IFT22 (BioGRID) [PMID 26972000].
EGLN3 interacts with IFT74 (BioGRID) [PMID 26972000]; IGBP1 (BioGRID) [PMID 26972000]; IGF2R (BioGRID) [PMID 26972000]; IK (IntAct/BioGRID) [PMID 32296183]; IKBKB (BioGRID) [PMID 19786027, 23732909]; IKBKG (BioGRID) [PMID 23732909]; IKZF3 (IntAct/BioGRID) [PMID 32296183]; ILK (BioGRID) [PMID 26972000]; IMMT (BioGRID) [PMID 26972000]; IMPDH2 (BioGRID) [PMID 26972000]; INO80B (IntAct/BioGRID) [PMID 26972000]; INPP5K (BioGRID) [PMID 26972000]; INTS13 (BioGRID) [PMID 26972000]; INVS (BioGRID) [PMID 26972000]; IPO4 (BioGRID) [PMID 26972000]; IPO5 (BioGRID) [PMID 26972000]; IPO8 (BioGRID) [PMID 26972000]; IQCB1 (BioGRID) [PMID 26972000]; IQGAP3 (BioGRID) [PMID 26972000]; IQSEC1 (BioGRID) [PMID 26972000]; IRAK1 (BioGRID) [PMID 26972000]; IRS1 (IntAct/BioGRID) [PMID 26972000]; IRS2 (IntAct/BioGRID) [PMID 26972000]; IRS4 (BioGRID) [PMID 26972000]; ISOC1 (BioGRID) [PMID 26972000].
EGLN3 interacts with ISYNA1 (BioGRID) [PMID 26972000]; ITPKC (BioGRID) [PMID 26972000]; JCAD (IntAct/BioGRID) [PMID 26972000]; JMJD1C (BioGRID) [PMID 26972000]; JUN (IntAct/BioGRID) [PMID 26972000]; KATNAL2 (BioGRID) [PMID 26972000]; KCMF1 (BioGRID) [PMID 26972000]; KCTD3 (IntAct/BioGRID) [PMID 26972000]; KCTD5 (BioGRID) [PMID 26972000]; KCTD9 (BioGRID) [PMID 26972000]; KDM1A (BioGRID) [PMID 26972000]; KDM3B (BioGRID) [PMID 26972000]; KEAP1 (BioGRID) [PMID 26972000]; KIAA0586 (BioGRID) [PMID 26972000]; KIAA1671 (BioGRID) [PMID 26972000]; KIDINS220 (BioGRID) [PMID 26972000]; KIF14 (BioGRID) [PMID 26972000]; KIF2A (BioGRID) [PMID 26972000]; KIF2C (IntAct/BioGRID) [PMID 17986458, 26972000]; KIF5B (BioGRID) [PMID 26972000]; KIF7 (IntAct/BioGRID) [PMID 26972000]; KLF16 (BioGRID) [PMID 26972000]; KLF5 (BioGRID) [PMID 26972000]; KLK3 (BioGRID) [PMID 33961781]; KNL1 (IntAct/BioGRID) [PMID 26972000].
EGLN3 interacts with KPNA1 (BioGRID) [PMID 26972000]; KPNA3 (BioGRID) [PMID 26972000]; KPNB1 (BioGRID) [PMID 26972000]; LAGE3 (BioGRID) [PMID 26972000]; LAS1L (BioGRID) [PMID 26972000]; LBR (BioGRID) [PMID 26972000]; LDB2 (IntAct/BioGRID) [PMID 32296183]; LEF1 (BioGRID) [PMID 26972000]; LEMD3 (BioGRID) [PMID 26972000]; LENG8 (BioGRID) [PMID 26972000]; LGMN (BioGRID) [PMID 26972000]; LIMD1 (IntAct/BioGRID) [PMID 22286099, 26972000]; LLGL1 (BioGRID) [PMID 26972000]; LNX1 (IntAct/BioGRID) [PMID 32296183]; LPCAT1 (BioGRID) [PMID 26972000]; LPIN1 (BioGRID) [PMID 26972000]; LRCH1 (IntAct/BioGRID) [PMID 26972000]; LRCH2 (IntAct/BioGRID) [PMID 26972000]; LRCH3 (IntAct/BioGRID) [PMID 26972000]; LRPPRC (BioGRID) [PMID 26972000]; LRRC1 (BioGRID) [PMID 26972000]; LRRC40 (BioGRID) [PMID 26972000]; LRRC41 (BioGRID) [PMID 26972000]; LRRC59 (BioGRID) [PMID 26972000]; LSG1 (BioGRID) [PMID 26972000].
EGLN3 interacts with LSM7 (BioGRID) [PMID 26972000]; LTV1 (BioGRID) [PMID 26972000]; LYPLA2 (BioGRID) [PMID 26972000]; LZTS2 (BioGRID) [PMID 26972000]; MAD2L1 (BioGRID) [PMID 26972000]; MAEA (BioGRID) [PMID 26972000]; MAGEA11 (BioGRID) [PMID 19147576]; MAGED1 (BioGRID) [PMID 26972000]; MAGED2 (BioGRID) [PMID 26972000]; MAGED4 (BioGRID) [PMID 26972000]; MAGED4B (BioGRID) [PMID 26972000]; MAIP1 (BioGRID) [PMID 26972000]; MAML1 (IntAct/BioGRID) [PMID 26972000]; MAP3K5 (IntAct/BioGRID) [PMID 26972000]; MAP3K7 (IntAct/BioGRID) [PMID 26972000]; MAP4K4 (BioGRID) [PMID 26972000]; MAP7D2 (IntAct/BioGRID) [PMID 26972000]; MAP7D3 (BioGRID) [PMID 26972000]; MAPK1 (IntAct/BioGRID) [PMID 21988832]; MAPK1IP1L (BioGRID) [PMID 26972000]; MAPK6 (IntAct/BioGRID) [PMID 21988832, 26972000]; MAPK7 (IntAct/BioGRID) [PMID 21988832]; MAPKAP1 (IntAct/BioGRID) [PMID 26972000]; MAPRE2 (BioGRID) [PMID 26972000]; MARCHF7 (BioGRID) [PMID 26972000].
EGLN3 interacts with MASTL (IntAct/BioGRID) [PMID 26972000]; MBL2 (BioGRID) [PMID 33961781]; MCC (BioGRID) [PMID 26972000]; MCCC2 (BioGRID) [PMID 26972000]; MCL1 (BioGRID) [PMID 26972000]; MCM3 (BioGRID) [PMID 26972000]; MCM4 (BioGRID) [PMID 26972000]; MCM5 (BioGRID) [PMID 26972000]; MCM7 (BioGRID) [PMID 26972000]; MCMBP (BioGRID) [PMID 26972000]; MCRIP1 (BioGRID) [PMID 26972000]; MDM2 (BioGRID) [PMID 31092600]; MEX3A (BioGRID) [PMID 26972000]; MFN2 (BioGRID) [PMID 26972000]; MGA (BioGRID) [PMID 26972000]; MGRN1 (BioGRID) [PMID 26972000]; MIB1 (BioGRID) [PMID 26972000]; MICOS13 (BioGRID) [PMID 26972000]; MID1IP1 (BioGRID) [PMID 26972000]; MIOS (IntAct/BioGRID) [PMID 26972000]; MIS12 (IntAct/BioGRID) [PMID 26972000]; MIS18A (IntAct/BioGRID) [PMID 26972000]; MKLN1 (BioGRID) [PMID 26972000]; MKNK1 (BioGRID) [PMID 26972000]; MLF2 (BioGRID) [PMID 26972000].
EGLN3 interacts with MLLT1 (BioGRID) [PMID 26972000]; MLLT11 (BioGRID) [PMID 26972000]; MLST8 (BioGRID) [PMID 26972000]; MMGT1 (BioGRID) [PMID 26972000]; MMS19 (BioGRID) [PMID 26972000]; MNAT1 (BioGRID) [PMID 26972000]; MPHOSPH9 (BioGRID) [PMID 26972000]; MPLKIP (BioGRID) [PMID 26972000]; MRE11 (BioGRID) [PMID 26972000]; MRFAP1 (BioGRID) [PMID 26972000]; MRPL37 (BioGRID) [PMID 26972000]; MSH2 (BioGRID) [PMID 26972000]; MSH6 (BioGRID) [PMID 26972000]; MSI1 (BioGRID) [PMID 26972000]; MSTO1 (BioGRID) [PMID 26972000]; MT-ATP8 (BioGRID) [PMID 26972000]; MTA1 (HPRD) [PMID 16511565]; MTBP (BioGRID) [PMID 26972000]; MTCH1 (BioGRID) [PMID 26972000]; MTCH2 (BioGRID) [PMID 26972000]; MTCL1 (IntAct/BioGRID) [PMID 26972000]; MTCL2 (IntAct/BioGRID) [PMID 26972000]; MTFR1L (IntAct/BioGRID) [PMID 26972000]; MTHFD1 (BioGRID) [PMID 26972000]; MTHFD1L (BioGRID) [PMID 26972000].
EGLN3 interacts with MTMR14 (IntAct/BioGRID) [PMID 26972000]; MTMR3 (IntAct/BioGRID) [PMID 26972000]; MTR (BioGRID) [PMID 26972000]; MYBL2 (BioGRID) [PMID 26972000]; MYCBP (BioGRID) [PMID 26972000]; MYCBP2 (IntAct/BioGRID) [PMID 26972000]; MYL1 (BioGRID) [PMID 26972000]; MYO1B (BioGRID) [PMID 26972000]; MYO1C (BioGRID) [PMID 26972000]; MYO6 (BioGRID) [PMID 26972000]; N4BP2 (BioGRID) [PMID 26972000]; N4BP2L2 (IntAct/BioGRID) [PMID 26972000]; NAA10 (BioGRID) [PMID 26972000]; NAB1 (BioGRID) [PMID 26972000]; NAE1 (BioGRID) [PMID 26972000]; NAMPT (BioGRID) [PMID 26972000]; NAP1L1 (BioGRID) [PMID 26972000]; NAP1L4 (BioGRID) [PMID 26972000]; NASP (BioGRID) [PMID 26972000]; NAT14 (BioGRID) [PMID 26972000]; NCAPD3 (BioGRID) [PMID 26972000]; NCAPG (BioGRID) [PMID 26972000]; NCAPG2 (BioGRID) [PMID 26972000]; NCAPH (BioGRID) [PMID 26972000]; NCAPH2 (IntAct/BioGRID) [PMID 25416956].